mitochondrial short-chain enoyl-CoA hydratase 1 deficiency
Mus musculus, Rat Genome Database disease ontology annotations

A mitochondrial metabolism disease characterized by a spectrum of phenotypes including delayed psychomotor development, neurodegeneration, increased lactic acid, brain lesions in the basal ganglia, and dystonia that has material basis in homozygous or compound heterozygous mutation in the ECHS1 gene on chromosome 10q26.3.

Identifier: DOID:0070540
Synonyms: ECHS1D; ECHS1-RELATED CONDITION; ECHS1-RELATED DISORDERS
Parent terms: is a autosomal recessive disease; is a lipid metabolism disorder; is a Leigh disease; is a amino acid metabolic disorder
Evidence codes: IAGP association of genotype and phenotype; ISO sequence orthology

Genes annotated directly (1):
- Echs1 (enoyl Coenzyme A hydratase, short chain, 1, mitochondrial): IAGP from MouseDO; ISO from OMIM; ISO from ClinVar PMID:16199547
